# Rods, Muller glia

Organism: Mus musculus
Source: singleCellBase
Tissue: Muller glia

Markers, PMID 33004674 (4):
Guca1b Nrl Rho Rom1

Papers: Gene regulatory networks controlling vertebrate retinal regeneration
